GO term: peroxisome organization
Species: Caenorhabditis elegans
Database: Gene Ontology annotations
Description: A process that is carried out at the cellular level which results in the assembly, arrangement of constituent parts, or disassembly of a peroxisome. A peroxisome is a small, membrane-bounded organelle that uses dioxygen (O2) to oxidize organic molecules.
Identifier: GO:0007031
Synonyms: peroxisome organisation
Parent terms: is a organelle organization
Child terms with annotated genes: peroxisome fission (5); peroxisome inheritance (1); protein localization to peroxisome (12)
Aspect: biological process
Evidence codes: IBA biological aspect of ancestor; IEA electronic annotation; IMP mutant phenotype

Genes annotated directly (2):
- ctl-2 (Peroxisomal catalase 1): involved in, IMP PMID:14996832
- prx-12 (Peroxisome assembly protein 12): involved in, IMP PMID:12181365; IBA; IEA

Genes annotated directly: involved in, IBA (5):
- pmp-1 (ABC transporter domain-containing protein)
- pmp-2 (Peroxisomal Membrane Protein related)
- pmp-3 (ATP-binding cassette sub-family D member 4)
- pmp-4 (ABC transporter domain-containing protein)
- pmp-5 (ABC transmembrane type-1 domain-containing protein;ABC transporter domain-containing protein)

Genes annotated directly: involved in, IEA (5):
C32D5.11, prx-10, prx-3, prx-1, prx-2

Further genes annotated to more specific terms (12):
- drp-1 (Dynamin-1-like protein drp-1)
- eat-3 (Dynamin-like GTPase OPA1, mitochondrial)
- fis-1 (FIS1-related protein fis-1)
- fis-2 (FIS1-related protein fis-2)
- lonp-2 (Lon protease homolog 2, peroxisomal)
- prx-11 (Peroxisomal biogenesis factor 11)
- prx-13 (Peroxisomal membrane protein PEX13)
- prx-14 (Peroxisomal membrane protein PEX14)
- prx-19 (Putative peroxisomal biogenesis factor 19)
- prx-5 (TPR_REGION domain-containing protein)
- prx-6 (Peroxisomal ATPase PEX1)
- spg-20 (Inheritance of peroxisomes protein 1)
